GO term: nicotinamide phosphoribosyltransferase activity
Species: Rattus norvegicus
Database: Gene Ontology annotations
Description: Catalysis of the reaction: diphosphate + nicotinamide mononucleotide = 5-phospho-alpha-D-ribose 1-diphosphate + H+ + nicotinamide.
Identifier: GO:0047280
Parent terms: is a pentosyltransferase activity
Aspect: molecular function
Evidence codes: IBA biological aspect of ancestor; IDA direct assay; IEA electronic annotation; ISO sequence orthology; ISS sequence or structural similarity

Genes annotated directly (1):
- Nampt (nicotinamide phosphoribosyltransferase): enables, IDA PMID:4402158; IEA; ISS; IBA; 1 more
